# abnormal copper level

Organism: Mus musculus
Source: Mouse Genome Informatics, Mammalian Phenotype annotations of single-gene genotypes

anomaly in the concentration in the body of the metallic element atom that has formula Cu, and normally occurs as a cofactor for a number of proteins including amine oxidases and chaperone proteins

Genes whose perturbation gives this phenotype (5):
- Atp7a (ATPase, copper transporting, alpha polypeptide): Atp7a<Mo-ms>/Y PMID:20831904; Atp7a<tm1.2Mlke>/Y PMID:27293072
- Atp7b (ATPase, copper transporting, beta polypeptide): Atp7b<tm1Tcg>/Atp7b<tm1Tcg> PMID:10441329; Atp7b<tx>/Atp7b<tx> PMID:8040371
- Sco2 (SCO2 cytochrome c oxidase assembly protein): Sco2<tm2.1Easc>/Sco2<tm2.1Easc> PMID:19837698; Sco2<tm1.1Easc>/Sco2<tm2.1Easc> PMID:19837698
- Slc31a1 (solute carrier family 31, member 1): Slc31a1<tm1Djt>/Slc31a1<+> PMID:11391005
- Slc48a1 (solute carrier family 48 (heme transporter), member 1): Slc48a1<em1Ih>/Slc48a1<em1Ih> PMID:31571584

Further genes annotated to more specific terms (9):
Rgsc1740 Prnp Atox1 Slc30a10 Steap3 Rgsc627 Slc31a2 Rgsc477 Cp

Identifier: MP:0003952
Parent terms: is a abnormal mineral level; is a abnormal copper homeostasis
Child terms with annotated genes: abnormal liver copper level (6); abnormal circulating copper level (7); abnormal kidney copper level (3); abnormal intestine copper level (1); abnormal brain copper level (6); increased copper level (5); decreased copper level (5)
